Organism: Homo sapiens
Source: Harmonizome dataset COSMIC Cell Line Gene Mutation Profiles
Set type: cell line
Association: gene-cell line associations by mutation of gene in cell line
Measurement: gene mutation by data aggregation

Genes (631):
A2M, AASS, ABCB4, ABCC10, ABCC11, ABCC9, ABCF2, ABCG1, ABLIM2, ACCS, ACTC1, ACTG1, ADAM21, ADAMTS8, ADAMTSL2, ADGRA2, ADGRE4P, ADGRF4, ADGRL3, ADORA3, AFG2B, AFM, AHNAK2, AKAP8L, ALG5,
ALKBH1, ALMS1, ALPP, ANGPT4, ANKRD44, ANKRD62, ANOS1, APBA3, APOB, ARCN1, ARFGEF3, ARHGAP22, ARHGAP35, ARHGAP5, ARHGEF10, ARHGEF11, ARID1B, ARID3A, ARID5B, ARMC8, ASCC2, ASCC3, ATAD5, ATF1, ATG2A,
ATP11A, ATP11C, ATP13A5, ATR, ATXN3, ATXN7L2, BAAT, BAIAP2L2, BCOR, BDNF, BLM, BLTP3B, BRCA2, BRD4, BTD, BTNL3, C2CD2L, C7, C8B, CACNA1D, CACNB4, CALHM4, CALML4, CAMK4, CAMSAP2,
CANX, CAPN12, CAPN14, CARS1, CBLIF, CBX4, CCDC144CP, CCDC8, CCL4, CCZ1, CD1B, CD22, CD93, CDCA4, CDH5, CDKL2, CENPF, CEP126, CEP192, CEP76, CFAP57, CFH, CHIC2, CHIT1, CIP2A,
CKS1B, CLASP1, CLCN2, CLK1, CLPB, CLUL1, CNKSR1, CNOT1, CNOT3, CNTN5, CNTRL, COL11A2, COL25A1, COL28A1, COL5A3, COL6A6, COL8A1, COMP, COPA, CPT1B, CR1, CRY2, CRYBG3, CSF1, CSMD2,
CSNK1G1, CTR9, CYFIP2, CYP2A7, CYP4A11, CYP4F12, DCTN1, DDR2, DDX11, DDX12P, DDX56, DECR1, DENND2C, DEPTOR, DHX30, DIP2C, DMRT2, DNAAF1, DNAH2, DNAH6, DNAI3, DNALI1, DNTTIP2, DOLK, DSCAML1,
DUSP11, DVL1, DZANK1, EFCAB6, EFEMP2, EGR1, EHHADH, EIF4A1, ELAVL2, ELN, ENPP1, ENPP3, EOGT, EPB41L3, EPHB1, EPN1, EPS8, EPS8L3, ERAP1, ERBB2, ERMP1, EXOSC10, EXOSC2, F2R, F2RL3,
F8, FADS6, FAM89B, FANCA, FANCI, FARP2, FASTKD3, FAT4, FBH1, FBXL4, FBXL5, FBXO17, FBXW5, FCER2, FCSK, FDPS, FEZ1, FLG, FMN2, FSTL5, FUT6, FYCO1, FZD7, GAD1, GALNT5,
GARIN3, GAST, GC, GDF2, GEM, GEMIN5, GFM1, GFRA1, GJA10, GJB3, GLB1L3, GOLGA6L10, GPATCH8, GPN2, GPR17, GPR37L1, GPRC5C, GRAMD2B, GRHL2, GRIN2B, GRK1, GRM2, GSTA4, GTF3C5, GTPBP3,
GYG1, H19, H2BC15, H3C12, H3C4, H4C4, HAL, HEXD, HHAT, HHLA2, HIF3A, HLA-A, HLA-B, HLA-C, HMGCS1, HMOX2, HNRNPM, HSD17B3, HYDIN, ICA1L, IFIT5, IFNGR1, IGFLR1, IGSF8, IKBKE,
IL10RB, IL12RB2, INSC, INSRR, IPO4, IRX3, ITFG1, ITGAE, ITIH5, ITPR3, IVL, IZUMO3, KCND2, KCNH4, KCNH6, KDM4B, KIAA0825, KIAA1671, KIF26A, KIF26B, KIF7, KIR2DL1, KIR2DL3, KIR3DL1, KIR3DL3,
KLHL20, KLHL22, KLHL34, KLK15, KMT2C, KPRP, KRT16, KRT27, KRT33B, KRT40, KRTAP10-10, KRTAP10-2, KRTAP10-6, KRTAP4-9, KRTAP5-5, KRTAP9-9, KTN1, LAMA2, LAMC1, LBP, LETMD1, LILRA2, LILRA4, LILRA5, LILRB1,
LINC00544, LLGL1, LONRF2, LRIG1, LRRTM4, LTBP1, LTF, MAGEB1, MAGI1, MANEA, MAP3K13, MAP3K5, MAP4K3, MARCKS, MARK3, MAST3, MATK, MAVS, MCM8, MDM4, ME1, MEAK7, MED12L, MELK, MGAM,
MICA, MIX23, MLKL, MMADHC, MMP15, MMP21, MMUT, MOCS3, MPEG1, MRGPRX4, MUC12, MUC16, MUC3A, MUC3B, MUC4, MUC6, MUS81, MYBPH, MYCBP2, MYEF2, MYF6, MYH7B, MYH8, MYLIP, MYO15A,
MYO1E, MYO3B, MYRIP, NAALADL1, NABP1, NAGLU, NAIP, NBEAL1, NBPF10, NCAM2, NCKAP1L, NEDD9, NEGR1, NETO1, NEUROD6, NEUROG1, NFIL3, NFRKB, NIN, NKAPL, NKX6-3, NLRP4, NLRP7, NOL8, NPIPB15,
NRBP1, NRCAM, NRDC, NRG1, NSL1, NTRK3, NUBP2, NUP160, NUP85, NUP88, NVL, OBSCN, OMG, OR11H6, OR13A1, OR13C2, OR13C8, OR13C9, OR14A2, OR1J2, OR1Q1, OR2W3, OR2Z1, OR3A3, OR4K2,
OR5D14, ORM1, OTOP1, PABIR1, PABPC4, PAX6, PAX8, PCDHB16, PCDHB3, PCDHB7, PCDHGA8, PCDHGB1, PCLO, PCNX2, PEX6, PHC3, PHRF1, PIK3C2B, PIKFYVE, PIP4K2A, PKD1L2, PKDREJ, PKHD1L1, PLAAT5, PLAG1,
PLAT, PLCH2, PLPPR4, PLTP, PLXNA2, POM121L4P, PPP1R15B, PPP2R2D, PRKG2, PRNT, PROS1, PRPF31, PTEN, PTGIS, RABGGTA, RAET1L, RAG2, RAI2, RANBP9, RASGEF1B, RBM15, RBM44, REG3A, RELN, REV1,
REV3L, RGS19, RHAG, RHO, RNF13, RNF130, RNF181, RNF39, RP1L1, RPH3AL, RPL17P39, RPL28, RPL29P12, RREB1, RUNX1T1, RUSC2, RXRG, RYR3, SALL2, SANBR, SARS2, SCHIP1, SEC14L3, SEMA6D, SERPIND1,
SESN2, SETD1A, SETD5, SGMS1, SH3BP4, SH3KBP1, SH3PXD2B, SIK2, SIN3B, SIPA1L2, SLC12A9, SLC16A14, SLC20A1, SLC22A25, SLC22A9, SLC26A8, SLC30A2, SLC36A3, SLC37A1, SLC44A2, SLC52A2, SLC5A3, SLC6A17, SLCO1B7, SLF1,
SLIT3, SMARCC2, SMC4, SMCHD1, SMG1, SMG6, SMPDL3A, SMTNL1, SNAP91, SNX14, SNX17, SNX18, SORCS2, SOWAHB, SP100, SPARC, SPATA16, SPATA20, SPTA1, SRMS, SRRD, STAT2, STK11, SULT1C2, SYF2,
SYK, SYNE2, SYNGAP1, SYT15, TARS3, TAS2R30, TBC1D16, TBX22, TCEA2, TECPR2, TENM2, TG, TGFBR3, THAP8, THBS1, THUMPD1, TINAG, TJP3, TLCD3B, TLR1, TLR2, TMC2, TMEM120B, TMEM161A, TMEM212,
TMEM35A, TMEM87B, TNFRSF10D, TNFRSF19, TNNI2, TNNT2, TOPBP1, TP53, TPI1, TPTE, TRAFD1, TREM2, TRIB2, TRIM34, TRIM48, TRIM6-TRIM34, TRIM64B, TRIM7, TRIOBP, TRIP6, TRPM3, TSHZ1, TSKS, TTC9C, TTN,
TUT4, UBD, UIMC1, UNC5C, URB1, USF3, USP24, UTP15, UTP25, UTP6, UTRN, VIL1, VMA21, VPS13C, VPS13D, VWA5B2, WASH3P, WDFY1, WDFY4, WDR83, WDR87, WNK1, WNT16, XAGE3, XIRP2,
XRCC5, YBX1, YTHDC2, ZAR1, ZBTB22, ZBTB38, ZC3H7A, ZDBF2, ZDHHC23, ZFPM2, ZFYVE9, ZNF12, ZNF14, ZNF155, ZNF280A, ZNF383, ZNF407, ZNF445, ZNF446, ZNF471, ZNF528, ZNF638, ZNF681, ZNF788P, ZNF83,
ZNF860, ZNRF3, ZP4, ZSCAN1, ZSCAN5DP, ZZEF1

Set: MDA-MB-468
